Relations of Homo sapiens GKN2 in curated interaction databases, through Pathway Commons

GKN2 interacts with ADAM19 (BioGRID) [PMID 33961781]; BCHE (BioGRID) [PMID 33961781]; FAM209A (IntAct/BioGRID) [PMID 32296183]; HOXB8 (BioGRID) [PMID 33961781]; P4HB (BioGRID) [PMID 33961781]; SMURF2 (BioGRID) [PMID 15761153]; TFF1 (HPRD) [PMID 15924415]; TMEM237 (IntAct/BioGRID) [PMID 32296183]; TUBB7P (BioGRID) [PMID 33961781].